autosomal dominant intellectual developmental disorder 58
Caenorhabditis elegans, Alliance of Genome Resources disease annotations

An autosomal dominant intellectual developmental disorder that has material basis in heterozygous mutation in the SET gene on chromosome 9q34.

Identifier: DOID:0061032
Synonyms: Autosomal Dominant Mental Retardation 58; INTELLECTUAL DISABILITY, AUTOSOMAL DOMINANT 58; MRD58
Parent terms: is a autosomal dominant intellectual developmental disorder
Evidence codes: IEA electronic annotation

Associated genes (1):
- spr-2 (Suppressor of presenilin-2): implicated via orthology, IEA based on SET (Hsa)
